# PD091221

Organism: Homo sapiens
Source: Probes & Drugs

Targets (4):
- OPRD1 (opioid receptor delta 1): cellular pActivity 5.71
- OPRK1 (opioid receptor kappa 1): cellular pActivity 7.48
- OPRL1 (opioid related nociceptin receptor 1): cellular pActivity 9.05
- OPRM1 (opioid receptor mu 1): cellular pActivity 6.92
